GO term: ubiquitin-protein transferase regulator activity
Species: Homo sapiens
Database: Gene Ontology annotations
Description: Binds to and modulates the activity of a ubiquitin-protein transferase, an enzyme that catalyzes the covalent attachment of ubiquitin to lysine in a substrate protein.
Identifier: GO:0055106
Parent terms: is a enzyme regulator activity
Child terms with annotated genes: ubiquitin-protein transferase inhibitor activity (18); ubiquitin-protein transferase activator activity (18)
Aspect: molecular function
Evidence codes: IEA electronic annotation; ISS sequence or structural similarity

Genes annotated directly (3):
- TRIB1 (tribbles pseudokinase 1): enables, IEA; ISS PMID:20410507
- TRIB2 (tribbles pseudokinase 2): enables, IEA; ISS PMID:20410507
- TRIB3 (tribbles pseudokinase 3): enables, IEA; ISS PMID:20410507

Further genes annotated to more specific terms (35):
- ARHGAP5-AS1 (ARHGAP5 antisense RNA 1 (head to head))
- BAG5 (BAG cochaperone 5)
- BMI1 (BMI1 proto-oncogene, polycomb ring finger)
- BTRC (beta-transducin repeat containing E3 ubiquitin protein ligase)
- CBX8 (chromobox 8)
- CD83 (CD83 molecule)
- CDC20 (cell division cycle 20)
- CDC20B (cell division cycle 20B)
- CDKN1B (cyclin dependent kinase inhibitor 1B)
- CDKN2A (cyclin dependent kinase inhibitor 2A)
- ENTREP1 (endosomal transmembrane epsin interactor 1)
- FBXO43 (F-box protein 43)
- FBXO5 (F-box protein 5)
- FBXW7 (F-box and WD repeat domain containing 7)
- FZR1 (fizzy and cell division cycle 20 related 1)
- GLMN (glomulin)
- HTRA2 (HtrA serine peptidase 2)
- LIMK1 (LIM domain kinase 1)
- OTUB1 (OTU deubiquitinase, ubiquitin aldehyde binding 1)
- PARK7 (Parkinsonism associated deglycase)
- PEX12 (peroxisomal biogenesis factor 12)
- PIN1 (peptidylprolyl cis/trans isomerase, NIMA-interacting 1)
- PTEN (phosphatase and tensin homolog)
- RBCK1 (RANBP2-type and C3HC4-type zinc finger containing 1)
- RING1 (ring finger protein 1)
- RPL11 (ribosomal protein L11)
- RPL23 (ribosomal protein L23)
- RPL37 (ribosomal protein L37)
- RPL5 (ribosomal protein L5)
- RPS15 (ribosomal protein S15)
- RPS20 (ribosomal protein S20)
- RPS7 (ribosomal protein S7)
- SKP1 (S-phase kinase associated protein 1)
- UBE2L3 (ubiquitin conjugating enzyme E2 L3)
- UBE2N (ubiquitin conjugating enzyme E2 N)
